Organism: Homo sapiens
Source: Harmonizome dataset GAD Gene-Disease Associations
Set type: disease
Association: gene-disease associations curated from genetic association studies
Measurement: genetic association by data aggregation from genome-wide association and other genetic association studies

Genes (3):
DBT, BCKDHB, BCKDHA

Gene list: maple syrup urine disease
An organic acidemia that is caused by a deficiency of decarboxylase leading to high concentrations of valine, leucine, isoleucine, and alloisoleucine in the blood, urine, and cerebrospinal fluid and characterized by an odor of maple syrup to the urine, vomiting, hypertonicity, severe mental retardation, seizures, and eventually death unless the condition is treated with dietary measures. (Human Disease Ontology, DOID_9269)
